Organism: Aspergillus nidulans FGSC A4
Source: Gene Ontology annotations
Aspect: biological process
Evidence codes: IBA biological aspect of ancestor; IEA electronic annotation

Genes annotated directly (1):
- ANIA_04965 (CCR4-NOT core subunit CDC39): involved in, IEA

Genes annotated directly: involved in, IBA; IEA (5):
- ANIA_05898 (CCR4-NOT core subunit CDC36)
- pan3
- ccr4
- ANIA_04585 (uncharacterized protein)
- pan2

Genes annotated directly: involved in, IBA (4):
ANIA_03669, ANIA_07298, ANIA_10228, vts1

GO term: nuclear-transcribed mRNA poly(A) tail shortening
Shortening of the poly(A) tail of a nuclear-transcribed mRNA from full length to an oligo(A) length.
Identifier: GO:0000289
Parent terms: is a nuclear-transcribed mRNA catabolic process; part of nuclear-transcribed mRNA catabolic process, deadenylation-dependent decay
